Organism: Homo sapiens
Source: PanglaoDB
Organ: Immune system
Germ layer: Mesoderm

Canonical markers (12):
- CD86 (CD86 molecule)
- MERTK (MER proto-oncogene, tyrosine kinase)
- TREML4 (triggering receptor expressed on myeloid cells like 4)
- SLC11A1 (solute carrier family 11 member 1)
- SLC40A1 (solute carrier family 40 member 1)
- NR1H3 (nuclear receptor subfamily 1 group H member 3)
- VCAM1 (vascular cell adhesion molecule 1)
- SPIC (Spi-C transcription factor)
- SIGLEC1 (sialic acid binding Ig like lectin 1)
- HMOX1 (heme oxygenase 1)
- CCR3 (C-C motif chemokine receptor 3)
- ADGRE1 (adhesion G protein-coupled receptor E1)

Cell type: Red pulp macrophages
